Gene list: 19584277-Table3
Species: Homo sapiens
Database: Harmonizome dataset GeneSigDB Published Gene Signatures
Study: PMID:19584277
Link: http://genesigdb.org/genesigdb/signaturedetail.jsp?signatureId=19584277-Table3
Set type: PubMedID
Association: gene-PubMedID associations by PubMedID of publication reporting gene signature
Measurement: association by data aggregation

Genes (10):
CCND3, COL6A1, FBN1, FN1, IL18, IL7, KRT7, MMP2, MUC1, RB1
